Organism: Homo sapiens
Source: ChEA3 tissue library, urinary
Content: genes co-expressed with the factor in samples of this tissue

Co-expressed genes (300):
TXN, NOP16, NME1, RPL26L1, NHP2, PRELID1, AIMP2, TOMM22, C11orf98, NTMT1, TIMM22, DCTPP1, COA4, SRPRB, GADD45GIP1, GEMIN7, MRPL13, JTB, MRPL58, TOMM5, STOML2, POP7, PINX1, DDX28, EIF3I,
POMP, PSMA5, MRPL11, TIMM10, CHCHD2, RPL35, KARS1, MALSU1, RPL36AL, MRPL15, NDUFAF2, NR2C2AP, RPP40, NXT1, EMC8, SNRPC, SF3B6, MRPS7, COPRS, AATF, EXOSC4, PSMB3, MRTO4, RRP9, APRT,
TMEM70, PSMA1, MRPL37, PSMB6, DRG1, SNRNP25, RPS19BP1, IMP4, MRPL14, LSM4, PET117, EBNA1BP2, LAGE3, LSM2, GRPEL1, RNF113A, PWP1, PRDX4, TIMM8B, MRPL21, CIAPIN1, PPP1R14B, IFRD2, PSMC1, PSMB5,
NUTF2, MTFP1, AP2S1, CD320, BNIP1, ALKBH3, HCCS, TXNL4A, CCT6A, PSMA7, DCUN1D5, DDX49, MRPL28, MRM2, LSM10, SNRPD3, CCDC167, POLD2, TIMM23, MDH2, SURF2, MRM3, TSFM, HINT1, MRPS34,
UQCC4, PSMC2, CHCHD3, BOLA2B, NUDC, MRPL16, MRPL51, MRPL12, PSMB4, POLR2F, NME2, NOL7, TIMCC, PSMA4, EIF5A, SRM, PSMD13, CTU2, AURKAIP1, NDUFAF4, MPV17L2, MRPS24, PTPMT1, TRIAP1, EIF2S2,
SAAL1, CHCHD1, RPA3, PPA1, JAGN1, LRR1, SNRPF, MRPS10, PSMB1, PES1, WDR46, RAE1, HMBS, CACYBP, FAU, RPUSD1, EIF2S1, SFXN4, ILF2, GTF3C6, NAA10, POLR2J, NDUFS5, DPM2, RPL27,
PSMC5, NUDT5, SCO2, SSR4, ATP5PB, RBIS, MRPL17, BCAS2, MCTS1, MAD2L1BP, SSBP1, ATP5MF, BOLA2, MRPL24, PSMB7, TXNDC17, PPM1G, MRPL9, CCT4, DNAJC8, RPF1, C18ORF21, BRMS1, EEF1E1, MRPL23,
CDC26, RAN, PAK1IP1, NSDHL, HAUS7, TMEM126A, VBP1, CMC4, BYSL, STRAP, PPP1CA, UTP18, REXO4, BCCIP, CDK4, PDRG1, PNO1, CTNNBL1, GAR1, NDUFAF8, RTCB, GLRX3, NPM3, EEF1B2, ECE2,
MRPL27, DNTTIP1, CIAO2B, SNU13, CCDC137, SAC3D1, MRPS18A, CLPP, TEX30, TTC1, C19orf53, FDX2, PEF1, COMMD5, H2AZ1, SWI5, RPL36, PSMC3, GLRX2, COPS3, HSD17B10, BOP1, SEC61G, C9orf40, UROS,
PPAN, ELOF1, HPRT1, PARK7, CCDC51, CDC123, TOMM6, PUF60, FARSB, PSMG3, PPIH, SDHAF3, NDUFB10, TTC4, OLA1, GAL, PDCD5, AAR2, RAB5IF, NELFE, PPIL1, ZNRD2, RPA2, POLE3, RARS1,
SLIRP, PREB, FAM241B, NIFK, XRCC4, MRPL52, YWHAH, CCDC86, PDZD11, ADISSP, SNRPB, NSUN5, GNG5, UBL4A, EMC6, EIF4EBP1, SNRNP40, ZNF511, SF3B5, AK6, PPP4C, CUTC, SNRPG, AVEN, PSMA3,
NDUFB9, ITPA, TRMT10C, NUFIP1, FKBPL, SEC61B, RPS2, BUD31, HAX1, VPS25, RPP21, EIF3D, STRA13, PQBP1, MCUB, NDUFB11, GTPBP4, POLE4, FEN1, PSMD8, ZNF581, PHF5A, CCT5, NUDT1, MAGOHB

Transcription factor: GTF3A (general transcription factor IIIA)
